Organism: Saccharomyces cerevisiae S288C
Source: Saccharomyces Genome Database phenotype annotations

Genes whose perturbation gives this phenotype (4):
- ARO80 (Aro80p): unspecified, classical genetics, significant increase in ferulic acid tolerance compared to the reference strain PMID:33106428
- PAD1 (phenylacrylic acid decarboxylase PAD1): overexpression, homozygous diploid PMID:11693915
- BNA7 (arylformamidase): null, systematic mutation set PMID:30471359
- ESBP6 (Esbp6p): overexpression, classical genetics, robust growth with inhibiting amounts of ferulic acid relative to the reference strain PMID:33106428

Phenotype: resistance to chemicals: increased (ferulic acid)
Parent terms: is a resistance to chemicals: increased
